# ZNF337 (zinc finger protein 337)

Organism: Homo sapiens
Source: ChEA3 tissue library, upper GI
Content: genes co-expressed with the factor in samples of this tissue

Co-expressed genes (300):
POLDIP2, TRIM17, GAPDHS, TP53TG3D, TUBA3D, RP11-55J15.2, AC018804.6, DUXAP8, FAM91A3P, RP11-73B2.6, RNF2P1, RP11-495P10.10, BMS1P3, TTN, SPTLC1P1, AC010547.9, RP11-141C7.5, CYP4F25P, AC093724.2, CTD-2547E10.6, RP11-50E11.2, RP11-369J21.13, CH17-478G19.2, ANKRD20A17P, OR5BK1P,
C5orf67, RP11-274B21.13, HCG22, RP11-69H7.2, ACOT6, AL450992.6, NUP210P3, AC010642.2, RP11-848G14.2, RP11-403I13.9, TSSK1B, SAA2-SAA4, AC096579.13, DPYS, RP11-84A14.6, HNRNPA1P7, TRGV2, CYP4A26P, GPR79P, AP005242.1, RP11-392E22.5, PRSS51, GOLGA8M, KRT18P7, SAA4,
TUBA3E, XXBAC-BPG181B23.6, CTD-2285G11.1, MT1DP, AQP2, RP11-1036E20.7, RP11-262H14.11, NBPF7P, RP11-100G15.12, ADAM21, AC007272.3, PPP1R2P1, CLDN34, NLRP3P1, SNX18P26, XXBAC-BPG32J3.20, RP11-1221G12.2, FAM25BP, PDZK1P1, MED28P7, RP11-885B4.2, AC027682.1, WHR1B, IGKJ2, PCBP2P1,
SIGLEC22P, UBE2L4, RP11-343C2.9, PGBD4P3, RPL23AP1, RBMY2BP, IGKJ1, RP11-690I21.3, RP11-403P17.5, HPD, LDC1P, DPPA2P4, TRBV27, RP11-23J9.6, RP11-303G3.6, CDRT15P1, MYBPC1, HHATL, AGAP13P, IFITM4P, BMS1P7, RBMY2CP, RBMY2DP, SPDYE18, NBPF5P,
CATSPERZ, RP3-511B24.5, OR7E28P, TSSK2, KRTAP5-2, ANTXRLP1, RP11-58C22.1, RP11-132M7.2, AC114737.3, KIAA0040, AC131097.4, DDIT4L, AC003958.1, KRT41P, OOSP1, RP11-404P21.9, TMSB4XP6, RP11-96A1.4, GRIFIN, OR6E1P, DEFB109B, RP11-403I13.4, RP11-15B24.3, IGHE, AC004381.8,
BP-2171C21.2, IFNWP19, TRGV1, AP002884.2, GCSHP3, RP11-236F9.2, IGKJ4, RP11-702H23.2, RP11-193F5.4, RP11-645C24.4, IGHGP, ANTXRL, RP11-23J9.7, TPBGL, OR8T1P, AC068279.3, RP11-231I13.2, OR1H1P, PFN1P10, OR52V1P, CDRT15, RP5-1173I20.1, ST3GAL1P1, CTD-2313N18.7, PARP4P3,
RNY4P13, RP11-723O4.3, MRPS6P2, IMPA1P1, UBE2L2, REG3G, RP11-192N10.2, KRT18P60, CTD-2575K13.6, KRT37, NUS1P2, RP11-119D9.4, RP11-157L3.6, OR5BT1P, SFTA3, CSPG4P13, RPL29P23, RP3-465N24.5, RAB40AL, FRG2KP, SIGLEC6, CACNA1S, CTC-250P20.2, CPO, CALML3,
KCNK4, EIF4BP2, RP11-119F19.4, PKD1L3, AC073464.7, OR5BA1P, AC007389.1, ORM1, RP11-403F21.4, SLC25A24P1, BMS1P21, DRC11L, ZBTB32, AC144568.4, RP11-65N13.6, UMOD, LRRC37A15P, KRT8P46, ZNF705EP, RP11-346M5.1, RBBP4P2, RP13-210D15.9, TRGV3, C3orf85, IGKV1D-33,
UOX, RP11-402G3.5, CSPG4P5, MYOT, RP1-172N19.1, RP11-551L14.8, AC012501.3, OR6F1, BP-2189O9.2, FAM90A12, MYH7, TRGV4, VWFP1, FGL1, ANKRD18CP, MAGEB17, TRGV5, SYT14P1, AC055876.1, RP11-402G3.3, LDHAL6B, UBE2Q2P11, RP11-274B21.2, RP11-119J18.1, MAL2,
RBMY2AP, SPATA20P1, CYP2G1P, RP13-228J13.10, RP11-508N22.9, ENPP7P4, RP11-12A20.11, FDPSP7, AKR1C8, ULK4P2, MT1CP, SERTM2, ZP3RP, RP11-81A22.5, RP11-123K3.4, CBR3, CLCA3P, MALL, YTHDF3, CPSF1P1, KRT8P47, HSFY2, RP11-506K19.1, C3orf80, CEACAM20,
NRN1L, LILRA3, AF001550.9, AC092835.2, FAM187B2P, RP11-440I14.4, HMGN2P27, IGKV3OR2-268, PCBP2, PRSS44P, NDUFV2P1, XX-FW81066F1.2, CTD-2007N20.1, ENPP7P3, MRPL35P3, HSD3BP5, RP1-172H20.4, RP11-613H2.1, PRR13P1, FAM238A, HCG27, RP5-1065J22.4, RP11-474N8.9, PDXDC1, BPIFB9P,
RP11-618P13.1, CYP27B1, BLID, RP11-475I24.9, IL9RP3, RP13-210D15.4, OR10AB1P, RNASE2, FAM25A, AL365273.1, HMGN2P35, NBEAP3, GPR78, SLC6A21P, PRAC2, OR52H2P, CYP4F23P, PPP1R2, RPL23AP51, SPDYE2B, FAM25C, IGKJ3, OR2C3, CRP, PPP1R2P2
